GRAMD1B
Homo sapiens, Enrichr library BioPlex 2017

Set type: proteins that physically interact with the named protein or belong to its complex
Resource: http://bioplex.hms.harvard.edu/

Genes (18):
- ADGRG5 (adhesion G protein-coupled receptor G5)
- CEP55 (centrosomal protein 55)
- FNDC3A (fibronectin type III domain containing 3A)
- GRAMD1A (GRAM domain containing 1A)
- GRAMD1C (GRAM domain containing 1C)
- GRAMD2B (GRAM domain containing 2B)
- GTPBP2 (GTP binding protein 2)
- HTR3A (5-hydroxytryptamine receptor 3A)
- PCDHGB4 (protocadherin gamma subfamily B, 4)
- PDCD2L (programmed cell death 2 like)
- TMEM131 (transmembrane protein 131)
- TMX1 (thioredoxin related transmembrane protein 1)
- TRAPPC10 (trafficking protein particle complex subunit 10)
- TRAPPC14 (trafficking protein particle complex subunit 14)
- TRAPPC4 (trafficking protein particle complex subunit 4)
- TRAPPC9 (trafficking protein particle complex subunit 9)
- TTC17 (tetratricopeptide repeat domain 17)
- ZBTB1 (zinc finger and BTB domain containing 1)
